Disease: tympanosclerosis
Species: Mus musculus
Database: Alliance of Genome Resources disease annotations
Description: The formation of dense connective tissue in the TYMPANIC MEMBRANE that does not necessarily cause or lead to loss of hearing.
Identifier: DOID:1214
Synonyms: intratympanic tympanosclerosis; myringoscleroses; myringosclerosis; tympanic calcification; tympanoscleroses
Parent terms: is a auditory system disease; is a tympanic membrane disease
Evidence codes: IEA electronic annotation; TAS traceable author statement

Associated genes (3):
- Cat (catalase): marker via orthology, IEA based on CAT (Hsa)
- Enpp1 (ectonucleotide pyrophosphatase/phosphodiesterase 1): implicated, TAS (Enpp1<asj>) PMID:27959908
- Tlr4 (toll-like receptor 4): implicated via orthology, IEA based on TLR4 (Hsa)
